# XAGE3

Organism: Homo sapiens
Source: Enrichr library BioPlex 2017
Set type: proteins that physically interact with the named protein or belong to its complex
Resource: http://bioplex.hms.harvard.edu/

Genes (14):
- WIZ (WIZ zinc finger)
- RSPRY1 (ring finger and SPRY domain containing 1)
- EHMT2 (euchromatic histone lysine methyltransferase 2)
- GMCL1 (germ cell-less 1, spermatogenesis associated)
- PSMG1 (proteasome assembly chaperone 1)
- GTSE1 (G2 and S-phase expressed 1)
- DEFA5 (defensin alpha 5)
- CROCCP2 (CROCC pseudogene 2)
- GAST (gastrin)
- ZNF644 (zinc finger protein 644)
- METAP1D (methionyl aminopeptidase type 1D, mitochondrial)
- PSMG2 (proteasome assembly chaperone 2)
- EHMT1 (euchromatic histone lysine methyltransferase 1)
- RNPEPL1 (arginyl aminopeptidase like 1)
